Organism: Homo sapiens
Source: miEAA, GO Annotations indirect mature

microRNAs (4):
hsa-miR-125b-5p, hsa-miR-132-3p, hsa-miR-155-5p, hsa-miR-26b-5p

microRNA set: immunoglobulin receptor binding (GO:0034987)
